Gene list: Beriberi
Species: Homo sapiens
Database: Enrichr library Jensen DISEASES
Set type: genes associated with a disease
Resource: http://diseases.jensenlab.org/

Genes (13):
BMX, CMTR2, CPT1B, EPHA3, HACL1, KALRN, SLC19A2, SLC19A3, SLC25A19, SLC4A8, SPRN, TKT, TPK1
